# obesity; type 2 diabetes

Organism: Homo sapiens
Source: Harmonizome dataset GAD Gene-Disease Associations
Set type: disease
Association: gene-disease associations curated from genetic association studies
Measurement: genetic association by data aggregation from genome-wide association and other genetic association studies

disease cluster belonging to disease group metabolic (Genetic Association Database)

Genes (28):
ACE, ADCY3, BCDIN3D, BDNF, CAPN10, DGKG, DOK5, ENPP1, ETV5, FAIM2, FTO, GNPDA2, IL10, IL6, KCTD15, LIN7C, LPL, LTA, MC4R, MTCH2, NEGR1, NR1H2, PPARG, SEC16B, SH2B1,
TMEM18, TNF, UCP2
